Organism: Danio rerio
Source: Alliance of Genome Resources disease annotations
Evidence codes: IEA electronic annotation

Associated genes (2):
- stag1a (STAG1 cohesin complex component a): implicated via orthology, IEA based on STAG1 (Hsa)
- stag1b (STAG1 cohesin complex component b): implicated via orthology, IEA based on STAG1 (Hsa)

Disease: autosomal dominant intellectual developmental disorder 47
An autosomal dominant intellectual developmental disorder that has material basis in heterozygous mutation in the STAG1 gene on chromosome 3q22.
Identifier: DOID:0080238
Synonyms: autosomal dominant mental retardation 47; INTELLECTUAL DISABILITY, AUTOSOMAL DOMINANT 47; MRD47; STAG1-RELATED CONDITION
Parent terms: is a autosomal dominant intellectual developmental disorder
